familial hyperaldosteronism IV
Danio rerio, Alliance of Genome Resources disease annotations

A familial hyperaldosteronism that has material basis in heterozygous mutation in the CACNA1H gene on chromosome 16p13.

Identifier: DOID:0061250
Synonyms: ALDOSTERONISM, PRIMARY, AND HYPERTENSION; Familial Hyperaldosteronism, Type IV; FH IV; HALD4
Parent terms: is a autosomal dominant disease; is a familial hyperaldosteronism
Evidence codes: IEA electronic annotation

Associated genes (2):
- cacna1ha (calcium voltage-gated channel subunit alpha1 Ha): implicated via orthology, IEA based on CACNA1H (Hsa)
- cacna1hb (calcium voltage-gated channel subunit alpha1 Hb): implicated via orthology, IEA based on CACNA1H (Hsa)
